microRNA set: TRPM3
Species: Homo sapiens
Database: miEAA, miRTarBase mature

microRNAs (10):
hsa-miR-6778-3p, hsa-miR-1224-3p, hsa-miR-4761-5p, hsa-miR-6814-5p, hsa-miR-204-5p, hsa-miR-1281, hsa-miR-1260a, hsa-miR-1260b, hsa-miR-4433b-5p, hsa-miR-532-3p
